Organism: Homo sapiens
Source: Probes & Drugs

Targets (5):
- ABCB11 (ATP binding cassette subfamily B member 11): cellular pActivity 4.0
- ACAT1 (acetyl-CoA acetyltransferase 1): inhibitor
- ADRA1A (adrenoceptor alpha 1A): cellular pActivity 4.64
- ALOX12 (arachidonate 12-lipoxygenase, 12S type): inhibitor; drug target
- MAOA (monoamine oxidase A): biochemical pActivity 4.58

Compound: BENOXAPROFEN
